Disease: ulcer of lower limbs
Species: Drosophila melanogaster
Database: Alliance of Genome Resources disease annotations
Description: A chronic ulcer of skin where the ulcer is not a decubitus ulcer.
Identifier: DOID:8529
Synonyms: Ulcer of ankle; Ulcer of calf; Ulcer of heel and midfoot; Ulcer of thigh
Parent terms: is a chronic ulcer of skin
Evidence codes: IEA electronic annotation

Associated genes (2):
- btl (breathless): implicated via orthology, IEA based on FGFR2 (Hsa)
- htl (heartless): implicated via orthology, IEA based on FGFR2 (Hsa)
